GO term: SCAR complex
Species: Macaca mulatta
Database: Gene Ontology annotations
Description: A pentameric complex that includes orthologues of human PIR121, Nap1, Abi, SCAR, and HSPC300 and regulates actin polymerization and/or depolymerization through small GTPase mediated signal transduction.
Identifier: GO:0031209
Synonyms: WAVE complex; WAVE regulatory complex
Parent terms: is a protein-containing complex; part of cytoplasm
Aspect: cellular component
Evidence codes: IBA biological aspect of ancestor; IEA electronic annotation

Genes annotated directly (6):
- CYFIP2 (cytoplasmic FMR1 interacting protein 2): part of, IEA
- BRK1 (BRICK1 subunit of SCAR/WAVE actin nucleating complex): part of, IEA; IBA
- ABI1 (abl interactor 1): part of, IEA; IBA
- WASF3 (WASP family member 3): part of, IBA
- ABI2 (abl interactor 2): part of, IEA; IBA
- NCKAP1 (NCK associated protein 1): part of, IEA

Genes annotated directly: part of, IBA; IEA (5):
- NCKAP1L (NCK associated protein 1 like)
- CYFIP1 (cytoplasmic FMR1 interacting protein 1)
- ABI3 (ABI family member 3)
- WASF1 (WASP family member 1)
- WASF2 (WASP family member 2)

Shown not to apply (1):
- CYFIP2 : part of, IBA
